# N-acetyllactosaminide beta-1,3-N-acetylglucosaminyltransferase activity

Organism: Bos taurus
Source: Gene Ontology annotations
Aspect: molecular function
Evidence codes: IBA biological aspect of ancestor; IEA electronic annotation; ISS sequence or structural similarity

Catalysis of the reaction: a beta-D-galactosyl-(1->4)-N-acetyl-beta-D-glucosaminyl derivative + UDP-N-acetyl-alpha-D-glucosamine = an N-acetyl-beta-D-glucosaminyl-(1->3)-beta-D-galactosyl-(1->4)-N-acetyl-beta-D-glucosaminyl derivative + H+ + UDP.

Genes annotated directly (4):
- B3GNT7 (UDP-GlcNAc:betaGal beta-1,3-N-acetylglucosaminyltransferase 7): enables, IEA
- B3GNT2 (UDP-GlcNAc:betaGal beta-1,3-N-acetylglucosaminyltransferase 2): enables, IEA
- B3GNT8 (UDP-GlcNAc:betaGal beta-1,3-N-acetylglucosaminyltransferase 8): enables, IEA
- B3GNT4 (UDP-GlcNAc:betaGal beta-1,3-N-acetylglucosaminyltransferase 4): enables, IBA; IEA

Shown not to apply (1):
- B4GAT1 (beta-1,4-glucuronyltransferase 1): enables, ISS

Identifier: GO:0008532
Parent terms: is a acetylglucosaminyltransferase activity
